Gene set: PULMONARY ARTERIAL HYPERTENSION
Species: Homo sapiens
Database: Enrichr library ClinVar 2025
Set type: genes associated with a disease
Resource: https://www.ncbi.nlm.nih.gov/clinvar/

Genes (13):
- ABCC8 (ATP binding cassette subfamily C member 8)
- ACVRL1 (activin A receptor like type 1)
- ATP13A3 (ATPase 13A3)
- BMPR1A (bone morphogenetic protein receptor type 1A)
- BMPR1B (bone morphogenetic protein receptor type 1B)
- BMPR2 (bone morphogenetic protein receptor type 2)
- EIF2AK4 (eukaryotic translation initiation factor 2 alpha kinase 4)
- ENG (endoglin)
- GDF2 (growth differentiation factor 2)
- KCNA5 (potassium voltage-gated channel subfamily A member 5)
- NOTCH1 (notch receptor 1)
- NOTCH3 (notch receptor 3)
- TBX4 (T-box transcription factor 4)
